microRNA set: ethanolamine-phosphate cytidylyltransferase activity (GO:0004306)
Species: Homo sapiens
Database: miEAA, GO Annotations indirect mature

microRNAs (17):
- hsa-miR-1292-3p
- hsa-miR-3960
- hsa-miR-4726-3p
- hsa-miR-4707-3p
- hsa-let-7b-5p
- hsa-miR-8072
- hsa-miR-4673
- hsa-miR-4786-5p
- hsa-miR-4645-5p
- hsa-miR-4285
- hsa-miR-4742-5p
- hsa-miR-6789-3p
- hsa-miR-335-5p
- hsa-miR-4632-3p
- hsa-miR-7108-3p
- hsa-miR-3130-3p
- hsa-miR-1911-3p
